Relations of Homo sapiens SDCBP2-AS1 in curated interaction databases, through Pathway Commons

SDCBP2-AS1 interacts with HNRNPH1 (BioGRID) [PMID 26760575].